# mitochondrial complex III deficiency nuclear type 8

Organism: Mus musculus
Source: Alliance of Genome Resources disease annotations
Evidence codes: IEA electronic annotation

A mitochondrial complex III deficiency characterized by childhood onset of progressive neurodegeneration that has material basis in homozygous mutation in the LYRM7 gene on chromosome 5q23.

Associated genes (1):
- Lyrm7 (LYR motif containing 7): implicated via orthology, IEA based on LYRM7 (Hsa), MZM1 (Sce)

Identifier: DOID:0080117
Synonyms: MC3DN8
Parent terms: is a mitochondrial complex III deficiency
